long-chain fatty-acyl-CoA metabolic process
Drosophila melanogaster, Gene Ontology annotations

The chemical reactions and pathways involving long-chain fatty-acyl-CoAs, any derivative of coenzyme A in which the sulfhydryl group is in a thioester linkage with a long-chain fatty-acyl group. A long-chain fatty acid has an aliphatic tail containing 13 to 22 carbons.

Identifier: GO:0035336
Synonyms: long-chain fatty acyl CoA metabolic process; long-chain fatty acyl-CoA metabolism
Parent terms: is a fatty-acyl-CoA metabolic process
Child terms with annotated genes: long-chain fatty-acyl-CoA biosynthetic process (1)
Aspect: biological process
Evidence codes: IBA biological aspect of ancestor; IDA direct assay

Genes annotated directly (1):
- wat (waterproof): involved in, IDA PMID:24183938; IBA

Genes annotated directly: involved in, IBA (17):
- CG17562 (uncharacterized protein)
- CG14893 (uncharacterized protein)
- CG10097 (uncharacterized protein)
- CG34342 (uncharacterized protein)
- CG30427 (uncharacterized protein)
- CG12268 (uncharacterized protein)
- Acsl (Acyl-CoA synthetase long-chain)
- FarO (Fatty acyl-CoA reductase in oenocytes)
- CG8306 (uncharacterized protein)
- CG4020 (uncharacterized protein)
- CG1441 (uncharacterized protein)
- CG5065 (uncharacterized protein)
- CG17560 (uncharacterized protein)
- CG4770 (uncharacterized protein)
- CG8303 (uncharacterized protein)
- CG10096 (uncharacterized protein)
- Sgp (Sgroppino)
